Organism: Homo sapiens
Source: Enrichr library BioPlex 2017
Set type: proteins that physically interact with the named protein or belong to its complex
Resource: http://bioplex.hms.harvard.edu/

Genes (42):
BICD2 BLOC1S1 BLOC1S2 BLOC1S5 BORCS5 BORCS7 CCDC122 CCDC57 CEP135 CEP250 CEP55 DCTN2 DISC1 DTNBP1 FGL1 FYCO1 HSBP1 IFT74 KIF11 KNSTRN KTN1 KXD1 LAMTOR1 LAMTOR2 LAMTOR3
LAMTOR4 LOC729991 LUZP1 NDE1 NDEL1 NIN ODF2L PIBF1 SASS6 SCLT1 SNAPIN SPAG5 SPATS2 TACC3 TRIM37 TRIOBP UACA

Gene list: C17orf59
